Organism: Pseudomonas aeruginosa PAO1
Source: Gene Ontology annotations
Aspect: biological process
Evidence codes: IEA electronic annotation

Genes annotated directly: involved in, IEA (7):
- PA1856 (cbb3-type cytochrome C oxidase subunit I)
- ccoN1 (cbb3-type cytochrome C oxidase subunit I)
- ccoN2 (cbb3-type cytochrome C oxidase subunit I)
- ccoP2 (cytochrome C oxidase cbb3-type subunit CcoP)
- PA4133 (cbb3-type cytochrome C oxidase subunit I)
- coxA (cytochrome C oxidase subunit I)
- ccoP1 (cytochrome C oxidase cbb3-type subunit CcoP)

Further genes annotated to more specific terms (14):
- nuoL (NADH-quinone oxidoreductase subunit L)
- nuoN (NADH-quinone oxidoreductase subunit N)
- cyoD (cytochrome o ubiquinol oxidase subunit IV)
- cioA (cyanide insensitive terminal oxidase)
- nuoG (NADH-quinone oxidoreductase subunit G)
- cyoA (cytochrome o ubiquinol oxidase subunit II)
- nuoM (NADH-quinone oxidoreductase subunit M)
- coxB (cytochrome C oxidase subunit II)
- cyoC (cytochrome o ubiquinol oxidase subunit III)
- cioB (cyanide insensitive terminal oxidase)
- nuoK (NADH-quinone oxidoreductase subunit K)
- PA1056 (monovalent cation/H+ antiporter subunit D)
- PA0521 (cytochrome C oxidase subunit)
- coIII (cytochrome C oxidase subunit III)

GO term: oxidative phosphorylation
The phosphorylation of ADP to ATP that accompanies the oxidation of a metabolite through the operation of the respiratory chain. Oxidation of compounds establishes a proton gradient across the membrane, providing the energy for ATP synthesis.
Identifier: GO:0006119
Synonyms: respiratory-chain phosphorylation
Parent terms: is a aerobic respiration
Child terms with annotated genes: aerobic electron transport chain (6); ATP synthesis coupled electron transport (8)
